Relations of Saccharomyces cerevisiae DCP2 in curated interaction databases, through Pathway Commons

DCP2 interacts with ADH3 (IntAct) [PMID 16429126]; CCR4 (BioGRID) [PMID 29158339]; CCT3 (IntAct) [PMID 19536198]; DCP1 (IntAct/BioGRID) [PMID 10508173, 10688190, 11741542, 11805826, 16341225, 16429126 and 4 more]; DEF1 (IntAct/BioGRID) [PMID 18467557, 22615397, 24569876]; DNM1 (IntAct/BioGRID) [PMID 10900456]; DSN1 (BioGRID) [PMID 21107429]; EDC3 (IntAct/BioGRID) [PMID 10688190, 10900456, 11805826, 16429126, 16554755, 17984320 and 7 more]; LSM1 (IntAct/BioGRID) [PMID 11741542, 11805826, 16429126, 16554755]; LSM2 (IntAct/BioGRID) [PMID 10900456, 16429126]; LSM3 (IntAct/BioGRID) [PMID 16554755, 18467557]; LSM4 (IntAct/BioGRID) [PMID 10900456, 16429126, 18467557]; LSM5 (IntAct) [PMID 16429126]; LSM8 (BioGRID) [PMID 9207794, 10900456]; NAB2 (BioGRID) [PMID 19840948]; PAB1 (BioGRID) [PMID 24569876]; SSA1 (IntAct) [PMID 19536198]; SSA2 (IntAct) [PMID 16429126, 19536198]; XRN1 (IntAct/BioGRID) [PMID 10900456, 16429126, 24569876].
DCP2 is in a complex with DCP1 (IntAct) [PMID 14681455, 15225542].